lysosomal protein catabolic process
Drosophila melanogaster, Gene Ontology annotations

Any cellular protein catabolic process that takes place in a lysosome.

Identifier: GO:1905146
Synonyms: cellular protein breakdown in lysosome; cellular protein catabolic process in lysosome; cellular protein catabolism in lysosome; cellular protein degradation in lysosome; lysosomal protein catabolism; lysosomal protein degradation
Parent terms: is a protein catabolic process in the vacuole
Aspect: biological process
Evidence codes: IDA direct assay

Genes annotated directly (1):
- nopo (no poles): involved in, IDA PMID:29503179
